HUNTINGTON DISEASE-LIKE 2
Homo sapiens, Enrichr library DisGeNET

Set type: genes associated with a disease
Resource: https://www.disgenet.org

Genes (11):
ATXN10, ATXN8OS, BEAN1, JPH3, MBNL1, MBNL2, PPP2R2B, RIMS2, TK2, TWNK, VPS13A
